Phenotype: Narrow chest
Species: Homo sapiens
Database: Human Phenotype Ontology gene annotations
Description: Reduced width of the chest from side to side, associated with a reduced distance from the sternal notch to the tip of the shoulder.
Identifier: HP:0000774
Synonyms: Low chest circumference; Narrow shoulders; Narrow thorax; Reduced anterior-posterior chest diameter
Parent terms: is a Thoracic hypoplasia

Genes with this phenotype in their diseases (138):
- ADAMTS3 (ADAM metallopeptidase with thrombospondin type 1 motif 3): Hennekam syndrome (ORPHA:2136, frequent)
- RTL1 (retrotransposon Gag like 1): Kagami-Ogata syndrome due to paternal uniparental disomy of chromosome 14 (ORPHA:96334, occasional)
- CCDC47 (coiled-coil domain containing 47): trichohepatoneurodevelopmental syndrome (OMIM:618268, 2/4)
- KLHL41 (kelch like family member 41): Typical nemaline myopathy (ORPHA:171436, occasional); nemaline myopathy 9 (OMIM:615731, 1/5); Childhood-onset nemaline myopathy (ORPHA:171439, occasional)
- GNPTAB (N-acetylglucosamine-1-phosphate transferase subunits alpha and beta): Mucolipidosis type II (ORPHA:576, frequent)
- TOMM7 (translocase of outer mitochondrial membrane 7): Garg-Mishra progeroid syndrome (OMIM:620601, 1/1)
- OSTM1 (osteoclastogenesis associated transmembrane protein 1): Autosomal recessive malignant osteopetrosis (ORPHA:667, very frequent)
- SLC26A2 (solute carrier family 26 member 2): Atelosteogenesis type II (ORPHA:56304, frequent); achondrogenesis type IB (OMIM:600972); Achondrogenesis type 1B (ORPHA:93298, very frequent)
- PCNT (pericentrin): microcephalic osteodysplastic primordial dwarfism type II (OMIM:210720, occasional)
- SLC35D1 (solute carrier family 35 member D1): Schneckenbecken dysplasia (ORPHA:3144, very frequent); schneckenbecken dysplasia (OMIM:269250, 2/2)
- DDX3X (DEAD-box helicase 3 X-linked): Toriello-Carey syndrome (ORPHA:3338, occasional)
- TPM2 (tropomyosin 2): Typical nemaline myopathy (ORPHA:171436, occasional); Childhood-onset nemaline myopathy (ORPHA:171439, occasional)
- DST (dystonin): congenital myopathy 29 (OMIM:621510, 1/1)
- SKI (SKI proto-oncogene): Shprintzen-Goldberg syndrome (ORPHA:2462, occasional)
- KAT6A (lysine acetyltransferase 6A): autosomal dominant intellectual disability-craniofacial anomalies-cardiac defects syndrome (OMIM:616268, 5/5)
- CCBE1 (collagen and calcium binding EGF domains 1): Hennekam syndrome (ORPHA:2136, frequent)
- DYNC2LI1 (dynein cytoplasmic 2 light intermediate chain 1): Ellis-Van Creveld syndrome (ORPHA:289, very frequent); Jeune syndrome (ORPHA:474, very frequent); short-rib thoracic dysplasia 15 with polydactyly (OMIM:617088, 9/9)
- DLG3 (discs large MAGUK scaffold protein 3): intellectual developmental disorder, X-linked 90 (OMIM:300850, 3/8)
- HHAT (hedgehog acyltransferase): chondrodysplasia-pseudohermaphroditism syndrome (OMIM:600092, 2/2); Chondrodysplasia-difference of sex development syndrome (ORPHA:1422, very frequent)
- FLNA (filamin A): Otopalatodigital syndrome type 2 (ORPHA:90652, very frequent); Melnick-Needles syndrome (ORPHA:2484, very frequent); otopalatodigital syndrome type 2 (OMIM:304120); 1 more
- CTSK (cathepsin K): Pycnodysostosis (ORPHA:763, very rare)
- ZC4H2 (zinc finger C4H2-type containing): Wieacker-Wolff syndrome, female-restricted (OMIM:301041); Wieacker-Wolff syndrome (OMIM:314580)
- KCNJ8 (potassium inwardly rectifying channel subfamily J member 8): Cantú syndrome (ORPHA:1517, frequent)
- PPIB (peptidylprolyl isomerase B): osteogenesis imperfecta type 9 (OMIM:259440, 1/1)
- DNAJC21 (DnaJ heat shock protein family (Hsp40) member C21): Shwachman-Diamond syndrome 1 (OMIM:260400)
- FGF4 (fibroblast growth factor 4): Short-Rib Thoracic Dysplasia 22 without Polydactyly (OMIM:621260, 1/3)
- EVC (EvC ciliary complex subunit 1): Ellis-Van Creveld syndrome (ORPHA:289, very frequent); Ellis-van Creveld syndrome (OMIM:225500)
- B4GALT7 (beta-1,4-galactosyltransferase 7): Ehlers-Danlos syndrome, spondylodysplastic type, 1 (OMIM:130070)
- TBX5 (T-box transcription factor 5): Holt-Oram syndrome (OMIM:142900, 1/1)
- PRKACA (protein kinase cAMP-activated catalytic subunit alpha): Ellis-Van Creveld syndrome (ORPHA:289, very frequent)
- CFAP410 (cilia and flagella associated protein 410): axial spondylometaphyseal dysplasia (OMIM:602271, 3/11)
- FAT4 (FAT atypical cadherin 4): Hennekam syndrome (ORPHA:2136, frequent); van Maldergem syndrome 2 (OMIM:615546)
- TAF4 (TATA-box binding protein associated factor 4): intellectual developmental disorder, autosomal dominant 73 (OMIM:620450, 1/1)
- MESD (mesoderm development LRP chaperone): osteogenesis imperfecta, type 20 (OMIM:618644, 2/5)
- SRP54 (signal recognition particle 54): Shwachman-Diamond syndrome 1 (OMIM:260400)
- NEK9 (NIMA related kinase 9): NEK9-related lethal skeletal dysplasia (OMIM:617022, 1/2)
- PRKACB (protein kinase cAMP-activated catalytic subunit beta): Ellis-Van Creveld syndrome (ORPHA:289, very frequent); cardioacrofacial dysplasia 2 (OMIM:619143, 2/4)
- DYNC2I1 (dynein 2 intermediate chain 1): Short rib-polydactyly syndrome, Verma-Naumoff type (ORPHA:93271, very frequent); Jeune syndrome (ORPHA:474, very frequent); short-rib thoracic dysplasia 8 with or without polydactyly (OMIM:615503)
- INPPL1 (inositol polyphosphate phosphatase like 1): Schneckenbecken dysplasia (ORPHA:3144, very frequent); opsismodysplasia (OMIM:258480); Opsismodysplasia (ORPHA:2746, occasional)
- LBR (lamin B receptor): Greenberg dysplasia (OMIM:215140, 7/8); Greenberg dysplasia (ORPHA:1426, frequent)
- IFT81 (intraflagellar transport 81): short-rib thoracic dysplasia 19 with or without polydactyly (OMIM:617895)
- SLC9A6 (solute carrier family 9 member A6): Christianson syndrome (OMIM:300243)
- GPX4 (glutathione peroxidase 4): spondylometaphyseal dysplasia, Sedaghatian type (OMIM:250220); Spondylometaphyseal dysplasia, Sedaghatian type (ORPHA:93317, frequent)
- CASR (calcium sensing receptor): neonatal severe primary hyperparathyroidism (OMIM:239200); Neonatal severe primary hyperparathyroidism (ORPHA:417, very frequent)
- POR (cytochrome p450 oxidoreductase): Congenital adrenal hyperplasia due to cytochrome P450 oxidoreductase deficiency (ORPHA:95699, occasional); Antley-Bixler syndrome without genital anomalies or disordered steroidogenesis (OMIM:207410)
- TTC21B (tetratricopeptide repeat domain 21B): Jeune syndrome (ORPHA:474, very frequent); asphyxiating thoracic dystrophy 4 (OMIM:613819, 2/2)
- PCGF2 (polycomb group ring finger 2): turnpenny-fry syndrome (OMIM:618371)
- ITGA3 (integrin subunit alpha 3): epidermolysis bullosa, junctional 7, with interstitial lung disease and nephrotic syndrome (OMIM:614748)
- RUNX2 (RUNX family transcription factor 2): cleidocranial dysplasia 1 (OMIM:119600); Cleidocranial dysplasia (ORPHA:1452, very frequent)
- GAD1 (glutamate decarboxylase 1): developmental and epileptic encephalopathy 89 (OMIM:619124, 1/11)
- IFT43 (intraflagellar transport 43): Cranioectodermal dysplasia (ORPHA:1515, very frequent); cranioectodermal dysplasia 3 (OMIM:614099, 2/2)
- RMP64 (ribonuclease MRP subunit p64): anauxetic dysplasia 3 (OMIM:618853, 2/3)
- NEK1 (NIMA related kinase 1): short-rib thoracic dysplasia 6 with or without polydactyly (OMIM:263520)
- MEG3 (maternally expressed 3): Kagami-Ogata syndrome due to paternal uniparental disomy of chromosome 14 (ORPHA:96334, occasional)
- PLCB3 (phospholipase C beta 3): spondylometaphyseal dysplasia with corneal dystrophy (OMIM:618961, 2/2)
- TRPV4 (transient receptor potential cation channel subfamily V member 4): metatropic dysplasia (OMIM:156530, 20/22); Metatropic dysplasia (ORPHA:2635, very frequent)
- WDR35 (WD repeat domain 35): cranioectodermal dysplasia 2 (OMIM:613610, 2/2); Short rib-polydactyly syndrome, Verma-Naumoff type (ORPHA:93271, very frequent); Cranioectodermal dysplasia (ORPHA:1515, very frequent); 1 more
- CFL2 (cofilin 2): Typical nemaline myopathy (ORPHA:171436, occasional)
- BCOR (BCL6 corepressor): microphthalmia, syndromic 1 (OMIM:309800)
- IHH (Indian hedgehog signaling molecule): Acrocapitofemoral dysplasia (ORPHA:63446, occasional); acrocapitofemoral dysplasia (OMIM:607778, 3/6)
- DLK1 (delta like non-canonical Notch ligand 1): Kagami-Ogata syndrome due to paternal uniparental disomy of chromosome 14 (ORPHA:96334, occasional)
- MYOD1 (myogenic differentiation 1): myopathy, congenital, with diaphragmatic defects, respiratory insufficiency, and dysmorphic facies (OMIM:618975, 1/1)
- FGFR2 (fibroblast growth factor receptor 2): Antley-Bixler syndrome without genital anomalies or disordered steroidogenesis (OMIM:207410)
- DONSON (DNA replication fork stabilization factor DONSON): Meier-Gorlin syndrome 10 (OMIM:621528, 2/2); microcephaly-micromelia syndrome (OMIM:251230)
- DYNLT2B (dynein light chain Tctex-type 2B): short-rib thoracic dysplasia 17 with or without polydactyly (OMIM:617405, 4/7)
- DYNC2H1 (dynein cytoplasmic 2 heavy chain 1): Short rib-polydactyly syndrome, Verma-Naumoff type (ORPHA:93271, very frequent); Jeune syndrome (ORPHA:474, very frequent)
- ZBTB20 (zinc finger and BTB domain containing 20): Primrose syndrome (OMIM:259050); Intellectual disability-cataracts-calcified pinnae-myopathy syndrome (ORPHA:3042, frequent)
- PAM16 (presequence translocase associated motor 16): autosomal recessive spondylometaphyseal dysplasia, Megarbane type (OMIM:613320, 4/4)
- TNFSF11 (TNF superfamily member 11): Autosomal recessive malignant osteopetrosis (ORPHA:667, very frequent)
- PAN2 (poly(A) specific ribonuclease subunit PAN2): developmental delay with variable cardiac and renal congenital anomalies and dysmorphic facies (OMIM:621384, 1/1)
- FLNB (filamin B): Atelosteogenesis type I (ORPHA:1190, frequent); atelosteogenesis type I (OMIM:108720); Boomerang dysplasia (ORPHA:1263, very frequent)
- SEC23A (SEC23 homolog A, COPII component): craniolenticulosutural dysplasia (OMIM:607812, 3/3); Craniolenticulosutural dysplasia (ORPHA:50814, frequent)
- CANT1 (calcium activated nucleotidase 1): Desbuquois dysplasia 1 (OMIM:251450, 5/7)
- RPS19 (ribosomal protein S19): Diamond-Blackfan anemia 1 (OMIM:105650)
- FBN1 (fibrillin 1): progeroid and marfanoid aspect-lipodystrophy syndrome (OMIM:616914, 1/1); Shprintzen-Goldberg syndrome (ORPHA:2462, occasional)
- CREB3L1 (cAMP responsive element binding protein 3 like 1): osteogenesis imperfecta type 16 (OMIM:616229, 1/1)
- KIAA0753 (KIAA0753): Jeune syndrome (ORPHA:474, very frequent); short-rib thoracic dysplasia 21 without polydactyly (OMIM:619479, 1/1)
- SLC37A4 (solute carrier family 37 member 4): congenital disorder of glycosylation, type IIw (OMIM:619525, 1/1)
- TRPV6 (transient receptor potential cation channel subfamily V member 6): hyperparathyroidism, transient neonatal (OMIM:618188, 1/6); Neonatal severe primary hyperparathyroidism (ORPHA:417, very frequent)
- TCIRG1 (T cell immune regulator 1, ATPase H+ transporting V0 subunit a3): Autosomal recessive malignant osteopetrosis (ORPHA:667, very frequent)
- HSPG2 (heparan sulfate proteoglycan 2): Dyssegmental dysplasia, Silverman-Handmaker type (ORPHA:1865, frequent)
- WDR11 (WD repeat domain 11): intellectual developmental disorder, autosomal recessive 78 (OMIM:620237, 2/6)
- CRTAP (cartilage associated protein): osteogenesis imperfecta type 7 (OMIM:610682)
- PIGN (phosphatidylinositol glycan anchor biosynthesis class N): Fryns syndrome (ORPHA:2059, occasional); Multiple congenital anomalies-hypotonia-seizures syndrome (ORPHA:280633, occasional)
- DDR2 (discoidin domain receptor tyrosine kinase 2): spondyloepimetaphyseal dysplasia-short limb-abnormal calcification syndrome (OMIM:271665, 15/22)
- CUL7 (cullin 7): 3M syndrome 1 (OMIM:273750, 1/1)
- TRIP11 (thyroid hormone receptor interactor 11): Odontochondrodysplasia 1 (OMIM:184260); Achondrogenesis type 1A (ORPHA:93299, very frequent); Odontochondrodysplasia (ORPHA:166272, very frequent); 1 more
- POLR3A (RNA polymerase III subunit A): Wiedemann-Rautenstrauch syndrome (OMIM:264090, 2/3)
- MYPN (myopalladin): Childhood-onset nemaline myopathy (ORPHA:171439, occasional)
- DYNC2I2 (dynein 2 intermediate chain 2): Short rib-polydactyly syndrome, Verma-Naumoff type (ORPHA:93271, very frequent); Jeune syndrome (ORPHA:474, very frequent); short-rib thoracic dysplasia 11 with or without polydactyly (OMIM:615633)
- EVC2 (EvC ciliary complex subunit 2): Ellis-Van Creveld syndrome (ORPHA:289, very frequent); Ellis-van Creveld syndrome (OMIM:225500)
- B3GAT3 (beta-1,3-glucuronyltransferase 3): Larsen-like syndrome, B3GAT3 type (OMIM:245600)
- FGFR3 (fibroblast growth factor receptor 3): Thanatophoric dysplasia type 2 (ORPHA:93274, very frequent); Thanatophoric dysplasia type 1 (ORPHA:1860, very frequent); severe achondroplasia-developmental delay-acanthosis nigricans syndrome (OMIM:616482, 1/4); 2 more
- PIK3CA (phosphatidylinositol-4,5-bisphosphate 3-kinase catalytic subunit alpha): CLAPO syndrome (ORPHA:168984, occasional)
- BNIP1 (BCL2 interacting protein 1): spondyloepiphyseal dysplasia, Holling type (OMIM:621345, 1/1)
- CILK1 (ciliogenesis associated kinase 1): endocrine-cerebro-osteodysplasia syndrome (OMIM:612651, 1/6); Cranioectodermal dysplasia 6 (OMIM:621337, 1/1)
- NAA10 (N-alpha-acetyltransferase 10, NatA catalytic subunit): microphthalmia, syndromic 1 (OMIM:309800)
- KYNU (kynureninase): vertebral, cardiac, renal, and limb defects syndrome 2 (OMIM:617661, 1/2)
- AGRN (agrin): congenital myasthenic syndrome 8 (OMIM:615120)
- SERPINH1 (serpin family H member 1): osteogenesis imperfecta type 10 (OMIM:613848)
- IFT172 (intraflagellar transport 172): Jeune syndrome (ORPHA:474, very frequent)
- PTH1R (parathyroid hormone 1 receptor): chondrodysplasia Blomstrand type (OMIM:215045, 2/2); Blomstrand lethal chondrodysplasia (ORPHA:50945, very frequent)
- TPM3 (tropomyosin 3): Childhood-onset nemaline myopathy (ORPHA:171439, occasional)
- TMCO1 (transmembrane and coiled-coil domains 1): craniofacial dysmorphism, skeletal anomalies, and impaired intellectual development 1 (OMIM:213980); Cerebrofaciothoracic dysplasia (ORPHA:1394, very frequent)
- COL11A2 (collagen type XI alpha 2 chain): Fibrochondrogenesis (ORPHA:2021, very frequent)
- INTU (inturned planar cell polarity protein): short-rib thoracic dysplasia 20 with polydactyly (OMIM:617925)
- KBTBD13 (kelch repeat and BTB domain containing 13): Childhood-onset nemaline myopathy (ORPHA:171439, occasional)
- LMNA (lamin A/C): Congenital muscular dystrophy due to LMNA mutation (ORPHA:157973, occasional)
- ACTG2 (actin gamma 2, smooth muscle): Familial visceral myopathy (ORPHA:2604, occasional)
- ACTA1 (actin alpha 1, skeletal muscle): Typical nemaline myopathy (ORPHA:171436, occasional); Childhood-onset nemaline myopathy (ORPHA:171439, occasional)
- SNX10 (sorting nexin 10): Autosomal recessive malignant osteopetrosis (ORPHA:667, very frequent)
- SBDS (SBDS ribosome maturation factor): Shwachman-Diamond syndrome 1 (OMIM:260400)
- GLI1 (GLI family zinc finger 1): Ellis-Van Creveld syndrome (ORPHA:289, very frequent)
- RMRP (RNA component of mitochondrial RNA processing endoribonuclease): Cartilage-hair hypoplasia (ORPHA:175, frequent); cartilage-hair hypoplasia (OMIM:250250, 34/84)
- IFT122 (intraflagellar transport 122): Cranioectodermal dysplasia (ORPHA:1515, very frequent); cranioectodermal dysplasia 1 (OMIM:218330, 11/11)
- MED12 (mediator complex subunit 12): blepharophimosis - intellectual disability syndrome, MKB type (OMIM:300895, 1/5)
- UPF3B (UPF3B regulator of nonsense mediated mRNA decay): intellectual developmental disorder, X-linked, syndromic 14 (OMIM:300676, 1/11)
- ORC6 (origin recognition complex subunit 6): Meier-Gorlin syndrome 3 (OMIM:613803)
- WDR19 (WD repeat domain 19): Cranioectodermal dysplasia (ORPHA:1515, very frequent); Jeune syndrome (ORPHA:474, very frequent); cranioectodermal dysplasia 4 (OMIM:614378, 2/2); 1 more
- CHST3 (carbohydrate sulfotransferase 3): Larsen-like syndrome, B3GAT3 type (OMIM:245600)
- COL11A1 (collagen type XI alpha 1 chain): Fibrochondrogenesis (ORPHA:2021, very frequent); Autosomal dominant myopia-midfacial retrusion-sensorineural hearing loss-rhizomelic dysplasia syndrome (ORPHA:440354, very frequent)
- LMOD3 (leiomodin 3): Typical nemaline myopathy (ORPHA:171436, occasional)
- IFT52 (intraflagellar transport 52): Cranioectodermal dysplasia (ORPHA:1515, very frequent); short-rib thoracic dysplasia 16 with or without polydactyly (OMIM:617102, 1/1)
- SOX9 (SRY-box transcription factor 9): Campomelic dysplasia (ORPHA:140, very frequent)
- IFT140 (intraflagellar transport 140): Jeune syndrome (ORPHA:474, very frequent); Cranioectodermal dysplasia 5 (OMIM:621180, 4/4); short-rib thoracic dysplasia 9 with or without polydactyly (OMIM:266920, 1/1)
- ABCC9 (ATP binding cassette subfamily C member 9): Cantú syndrome (ORPHA:1517, frequent); hypertrichotic osteochondrodysplasia Cantu type (OMIM:239850)
- ATP7A (ATPase copper transporting alpha): occipital horn syndrome (OMIM:304150); Menkes disease (ORPHA:565, frequent); Occipital horn syndrome (ORPHA:198, occasional)
- COL2A1 (collagen type II alpha 1 chain): Torrance type platyspondylic dysplasia (OMIM:151210); Achondrogenesis type 2 (ORPHA:93296, frequent); Platyspondylic dysplasia, Torrance type (ORPHA:85166, very frequent)
- XYLT1 (xylosyltransferase 1): Desbuquois dysplasia 2 (OMIM:615777, 2/7)
- CLCN7 (Cl-/H+ antiporter 7): Autosomal recessive malignant osteopetrosis (ORPHA:667, very frequent)
- PUF60 (poly(U) binding splicing factor 60): 8q24.3 microdeletion syndrome (ORPHA:508488, occasional)
- IFT80 (intraflagellar transport 80): Short rib-polydactyly syndrome, Verma-Naumoff type (ORPHA:93271, very frequent); Jeune syndrome (ORPHA:474, very frequent); asphyxiating thoracic dystrophy 2 (OMIM:611263)
- TCTN2 (tectonic family member 2): Meckel syndrome 8 (OMIM:613885, 1/5)
- NEB (nebulin): Typical nemaline myopathy (ORPHA:171436, occasional); Childhood-onset nemaline myopathy (ORPHA:171439, occasional)
- TWIST1 (twist family bHLH transcription factor 1): Sweeney-Cox syndrome (OMIM:617746, 1/2)
- CEP120 (centrosomal protein 120): Jeune syndrome (ORPHA:474, very frequent); short-rib thoracic dysplasia 13 with or without polydactyly (OMIM:616300, 2/2)
- KIAA0586 (KIAA0586): short-rib thoracic dysplasia 14 with polydactyly (OMIM:616546)
- DCHS1 (dachsous cadherin-related 1): van Maldergem syndrome 1 (OMIM:601390, 3/4)
